CREB3L2 (cAMP responsive element binding protein 3 like 2)
Homo sapiens, ChEA3 tissue library, skin

Content: genes co-expressed with the factor in samples of this tissue

Co-expressed genes (300):
MYADM, TRAM2, TEAD1, MICAL2, PALM2AKAP2, MTCL2, TRIO, EXT1, DCLK2, FRMD6, NAV1, KIAA1549L, PCDH10, AFAP1, DAB2, SEC24D, ARCN1, GREM1, KIRREL1, ATP8B1, ANKRD52, WDR1, ARHGAP35, CACNA1C, KCNMA1,
OXTR, WNT5B, SIPA1L1, JCAD, NRP1, PATL1, TSPYL4, GIT2, AC008522.1, SYNJ2, ZHX3, SSTR1, PRKCA, FGF5, TBX3, FNDC3B, SRCAP, HNRNPH1P1, RAB11FIP5, CRIM1, TUBB3P2, ASAP1, PRRX1, ARHGAP17, GALNT10,
RUNX1, PDE1C, PARVA, TATDN2, AGGF1P3, MAP4, RIPOR1, SLC16A3, FOXL1, ATP2B4, TPM4, EHD2, LASP1, RGMB, RBFOX2, LMO7, RP11-302F12.1, CCDC85A, TGOLN2, LIMS1, SSH1, MYOF, RPL38P3, SERTAD2, LPXN,
NT5DC2, PACS1, RP11-585K6.2, CCBE1, RAB23, RP11-193I22.2, AC096649.1, FMN2, CDH11, FBN1, CCN1, RP11-742D12.1, NFIC, RP11-108K3.5, LAMC1, PCDHGB5, RPS20P4, CTD-2272G21.2, MGRN1, RPL7AP3, KDELR2, SRGAP1, NACC2, DOCK10, MAP4K4,
KCTD10, GNA12, TSPAN5, TLN2, RPL12P26, XYLT1, FLNC, CALD1, KRT18P38, PEA15, HIC1, CITED2, MT-ND5, FERMT2, KANK2, CANT1, BPNT2, RP11-311D14.1, CREB3L1, GDNF, RPS18P1, RUSC2, ELF4, PKD2, ACTN1,
POLB, SMAD7, RPL32P28, C11orf24, CORO1C, SLC35A2, DENND5A, SPHK1, MYOCD, ARHGAP21, RP11-466F5.3, COL6A3, RP11-553E24.1, MYBL1, RPTOR, RAC1P5, SLC7A1, ADAMTS2, MAP1A, PHOX2A, AAK1, ACVR1, HECW2, RASA3, GBF1,
ATF7, XPO6, SYDE1, APBB1IP, GPR17, TANC2, TPM1, CCND1, TMEM184B, ARHGAP22, AC004461.4, GALNT4, BRD4, BCL9L, ASPH, PCDHGB7, PEAK1, NDST1, YBX1P4, PCDHGC5, ATP2A2, APCDD1L, SPRED2, COL12A1, GRHPR,
RP11-697E2.7, CTB-47B11.1, MECP2, DLGAP4, RP11-42O15.2, RP11-136F16.2, POM121C, TLE4, MAML2, SPOCK1, AKIRIN1, RP11-159H10.1, TNS1, CDC42EP3, MARCHF4, KRT18P21, HOXA11, SKI, MEF2D, SRF, CSRNP2, VCL, NID1, SEPTIN11, BICRA,
TGFB1I1, CSNK1D, TERT, MT-ND4L, ZMIZ1, SAMD4A, NPLOC4, TMEM214, RP13-672B3.5, FZD2, CHMP7, RNF150, RPL22P11, RP5-1097F14.1, ANXA11, NUTF2P5, PPIAP15, PXDN, CHPF2, COL5A2, CDAN1, MGAT1, PBX3, NPC1, SAMD4B,
TLN1, HIVEP2, USP36, HCFC1, MARCKSL1P1, DIP2C, CAVIN1, MXRA7, GATA2, RP11-395C17.1, RP11-306I1.1, RPS20P31, NBPF1, RBMS2, PPP1R18, EPG5, ZMYM4, BX842568.1, CTIF, ZYX, AHRR, FN1, AFF3, SAMD11P1, LAYN,
CTB-75G16.1, ADAMTSL1, ADD1, ZBTB12BP, PCDHGC4, VASN, SLC38A12, SCARF2, FARP1, TP53INP2, RP11-328L11.1, FCHSD2, MRPS10P1, FAM168B, RP11-253M7.3, ABLIM3, CHCHD3P2, RPL23AP81, COL5A1, RPL36AP21, MSN, PTPN23, ATN1, KIF7, PPP1R26P1,
MESTP1, TMEM127, B3GNT9, PLEKHO1, CD248, CKAP4, CD276, OSBPL3, RP11-599B13.6, TMEM47, CHST3, MYPN, NAV2, RNF24, SEMA5A, CIT, PCDHB19P, CSRP1, LOXL2, PDLIM7, POLR2A, HIPK2, SAPCD2P3, FSTL1, SPOCD1
